microRNA set: NOL8
Species: Homo sapiens
Database: miEAA, miRTarBase mature

microRNAs (4):
hsa-miR-124-3p, hsa-miR-1260b, hsa-miR-186-5p, hsa-miR-30a-5p
